glyoxal catabolic process
Homo sapiens, Gene Ontology annotations

The chemical reactions and pathways resulting in the breakdown of glyoxal.

Identifier: GO:1903190
Synonyms: glyoxal breakdown; glyoxal catabolism; glyoxal degradation
Parent terms: is a aldehyde catabolic process; is a glyoxal metabolic process
Aspect: biological process
Evidence codes: IEA electronic annotation

Genes annotated directly (1):
- PARK7 (Parkinsonism associated deglycase): involved in, IEA
